Organism: Homo sapiens
Source: DISEASES (Jensen lab), knowledge channel; confidence from 1 to 5

Genes annotated directly (1):
- SH3BP2 (SH3 domain binding protein 2): confidence 5, MedlinePlus

Term: ICD10:K10
